microRNA set: calcitonin gene-related peptide binding (GO:1990407)
Species: Mus musculus
Database: miEAA, GO Annotations indirect mature

microRNAs (4):
mmu-miR-10a-5p mmu-miR-10b-5p mmu-miR-339-5p mmu-miR-706
